Pulmonary Edema MP:0003828
Mus musculus, Enrichr library MGI Mammalian Phenotype Level 4 2024

Set type: genes associated with a phenotype
Resource: http://www.informatics.jax.org/

Genes (33):
- Ace2 (angiotensin converting enzyme 2)
- Adipoq (adiponectin, C1Q and collagen domain containing)
- Ahr (aryl-hydrocarbon receptor)
- Aplnr (apelin receptor)
- Atp2a2 (ATPase, Ca++ transporting, cardiac muscle, slow twitch 2)
- Bag3 (BCL2-associated athanogene 3)
- Bloc1s6 (biogenesis of lysosomal organelles complex-1, subunit 6, pallidin)
- Cav1 (caveolin 1, caveolae protein)
- Cd14 (CD14 antigen)
- Copa (coatomer protein complex subunit alpha)
- Dpp4 (dipeptidylpeptidase 4)
- Dusp1 (dual specificity phosphatase 1)
- E2f3 (E2F transcription factor 3)
- Epha3 (Eph receptor A3)
- Erg (ETS transcription factor)
- Hey2 (hairy/enhancer-of-split related with YRPW motif 2)
- Ighmbp2 (immunoglobulin mu DNA binding protein 2)
- Il17ra (interleukin 17 receptor A)
- Inpp5d (inositol polyphosphate-5-phosphatase D)
- Lmna (lamin A)
- Ntf3 (neurotrophin 3)
- Pecam1 (platelet/endothelial cell adhesion molecule 1)
- Ptger4 (prostaglandin E receptor 4 (subtype EP4))
- Sirt1 (sirtuin 1)
- Slc38a2 (solute carrier family 38, member 2)
- Spag17 (sperm associated antigen 17)
- Sstr4 (somatostatin receptor 4)
- Stat1 (signal transducer and activator of transcription 1)
- Tie1 (tyrosine kinase with immunoglobulin-like and EGF-like domains 1)
- Timp3 (tissue inhibitor of metalloproteinase 3)
- Tlr4 (toll-like receptor 4)
- Zfand5 (zinc finger, AN1-type domain 5)
- Zmynd10 (zinc finger, MYND domain containing 10)
